Organism: Homo sapiens
Source: Harmonizome
Sets of genes/proteins extracted from pathway figures in research publications using optical character recognition, updated for 2024

PMC2582809__F1: APC, FOXP3, IL23R
  Role of cytokines in DC and T-cell interactions (Pathway Figure Optical Character Recognition, )
PMC139865__F12: NFKB1, NFKB2, REL, TRAF6
  Innate immunity pathways in Drosophila (Pathway Figure Optical Character Recognition, )
PMC2585609__F1: ORAI1, ORAI2, ORAI3, STIM2
  A schematic representation of the functional domains of Stim and Orai proteins (Pathway Figure Optical Character Recognition, )
PMC3080176__F2: ATM, POLE, TTN
  Diagrammatic representation of the top three canonical signaling pathways, proposed by the Ingenuity Pathways Analysis program, associated with differentially expressed genes in the microarray dataset (Pathway Figure Optical Character Recognition, )
PMC10558228__F4: JAK2, PTEN, STAT3, TNF
  PPAR, STAT3 and PI3K/Akt signaling pathways and targets of inhibitors against neuroinflammation in AD (Pathway Figure Optical Character Recognition, )
PMC10148080__F4: BAX, CCND1, CDK2, CDK4, CEP170, NAT10
  NAT10 as ac4C writer in diseases (Pathway Figure Optical Character Recognition, )
PMC10688769__F4: ADAMTS5, COL2A1, MSC, SOX9
  miRNA alterations affect cartilage synthesis (Pathway Figure Optical Character Recognition, )
PMC2966480__F4: AHR, AR, ARNT, CUL3, KEAP1, RBX1
  E3 ubiquitin ligase activities of KEAP1 and AHR (Pathway Figure Optical Character Recognition, )
PMC2254980__F3: CPT2, ELOVL6, FAS, LPA, TG
  Contribution of de novo fatty acid synthesis to hepatic steatosis and insulin resistance: lessons from genetically engineered mice (Pathway Figure Optical Character Recognition, )
PMC1885837__F6: PLG, RHOA, SMAD2, SMAD3, SMAD4
  Obstructive nephropathy: insights from genetically engineered animals (Pathway Figure Optical Character Recognition, )
PMC10740672__F8: PTEN, RHEB, TSC1, TSC2
  Growth suppression mediated by p53 (Pathway Figure Optical Character Recognition, )
PMC10217562__F5: BIN2, EBF1, EBF2, NPR1
  KEGG diagram of plant hormone signal transduction pathway under salt stress (Pathway Figure Optical Character Recognition, )
PMC11354818__F14: CYP1A2, CYP2E1, CYP3A4
  Integrative Analyses Reveal the Physiological and Molecular Role of Prohexadione Calcium in Regulating Salt Tolerance in Rice (Pathway Figure Optical Character Recognition, )
PMC10742113__F2: CCR2, JAK2, SOCS3, STAT3
  Comparative signaling pathways of IL-6, PAI-1 and MCP-1 (Pathway Figure Optical Character Recognition, )
PMC11201617__F3: BCL2L1, BIRC5, MMP2, MMP9, SNAI2
  Molecular Mechanisms in Tumorigenesis of Hepatocellular Carcinoma and in Target Treatments—An Overview (Pathway Figure Optical Character Recognition, )
PMC11220218__F1: BRAF, CIC, G6PD, MTOR, SHMT1
  Metabolic reprogramming in thyroid cancer and therapeutic resistance (Pathway Figure Optical Character Recognition, )
PMC1475884__F2: FADD, TRADD, TRAF1, TRAF2
  TNF receptor (TNFR) pathway of signaling (Pathway Figure Optical Character Recognition, )
PMC2653622__F2: GLI2, GLI3, SHH, SMO, SUFU
  PRIMARY CILIUM: AT THE CROSSROADS OF MAMMALIAN HEDGEHOG SIGNALING (Pathway Figure Optical Character Recognition, )
PMC2613471__F1: F3, MAG, NOTCH1
  Revisiting Notch in remyelination of multiple sclerosis lesions (Pathway Figure Optical Character Recognition, )
PMC1959234__F1: ATM, BRCA1, BRCA2, CHEK2, MRE11, RAD50
  Schematic model for the "error-free" BRCA double strand break repair pathway Brief overview of components within the BRCA pathway used here as a working model that was tested here (Pathway Figure Optical Character Recognition, )
PMC2504032__F8: ATF4, CCNA2, CDK2, EIF2A
  Mechanism for the Inhibition of Neural Progenitor Cell Proliferation by Cocaine (Pathway Figure Optical Character Recognition, )
PMC11204528__F8: CTNNB1, GSK3B, LEF1, LRP5, LRP6
  Dicerandrol C Suppresses Proliferation and Induces Apoptosis of HepG2 and Hela Cancer Cells by Inhibiting Wnt/Beta-Catenin Signaling Pathway (Pathway Figure Optical Character Recognition, )
PMC11201617__F1: EGF, EGFR, ELK1, HGF
  Molecular Mechanisms in Tumorigenesis of Hepatocellular Carcinoma and in Target Treatments—An Overview (Pathway Figure Optical Character Recognition, )
PMC10229232__F1: AGO1, CDC6, MCM4, RPL32
  Krüppel-homologue 1 regulates the development of Tuta absoluta and its cascade regulation pattern in the juvenile hormone signalling pathway (Pathway Figure Optical Character Recognition, )
PMC10260623__F1: BMAL1, CLOCK, DBP, NPAS2, NR1D1, TF
  Schematic of the clock pathway (Pathway Figure Optical Character Recognition, )
PMC10348770__F1: RAC1, TNF, VAV1
  Treg-mediated immunosuppression and resolution of lung inflammation (Pathway Figure Optical Character Recognition, )
PMC1796761__F1: BRCA2, EXO1, RAD52
  Pathway of double-stranded break repair by homologous recombination and the factors involved (Pathway Figure Optical Character Recognition, )
PMC2904042__F2: ATM, BRCA1, FANCD2, MRE11
  Concurrent deregulation of the top five canonical pathways in retinoblastoma (RB) tumors (Pathway Figure Optical Character Recognition, )
PMC3137710__F2: APC, AXIN1, AXIN2, CTNNB1, GSK3B, TNKS2
  Chemical 'Jekyll and Hyde's: Small-molecule inhibitors of developmental signaling pathways (Pathway Figure Optical Character Recognition, )
PMC10635689__F8: MT-CO2, RAD51, TGFB1
  BJ-5ta Exo exert a protective effect against UVB-induced photoaging (Pathway Figure Optical Character Recognition, )

Collection: PFOCR Pathway Figure Associations 2024
